# PD084756

Organism: Homo sapiens
Source: Probes & Drugs

Targets (6):
- ADAM17 (ADAM metallopeptidase domain 17): biochemical pActivity 8.85
- MMP1 (matrix metallopeptidase 1): biochemical pActivity 5.16
- MMP13 (matrix metallopeptidase 13): biochemical pActivity 7.1
- MMP14 (matrix metallopeptidase 14): biochemical pActivity 5.82
- MMP2 (matrix metallopeptidase 2): biochemical pActivity 6.96
- MMP9 (matrix metallopeptidase 9): biochemical pActivity 6.04
